GeneRIF Biological Term Annotations
Organism: Homo sapiens
Source: Harmonizome
Statements describing functions of genes distilled from biomedical publications

## activityinduced
Genes: APBA1, APBA2, APBA3, CLCN1, IGF1

## factornegative
Genes: CCR5, TRAF4

## apoptosisinitiated
Genes: C5AR1, RGS3

## protein73
Genes: GOLM1, GPC3, TGFB1

## factor1positive
Genes: KRT20, NAPSA, NKX2-1

## hypertrophylike
Genes: SMAD3, SMAD5, SMAD9

## tip49b
Genes: RUVBL1, RUVBL2

## tumoradjacent
Genes: CCND1, GABPA, IGF2, PIM1, PTEN, SERPINE1

## networklate
Genes: ALDH16A1, SPG21

## reactionsingle
Genes: TSC1, TSC2

## transportreview
Genes: ABCB1, SLC4A4

## leukemia1
Genes: BAK1, IFNG, MCL1, PML, PROK1, TP53

## factorbeta1induced
Genes: MYOCD, TGFB1, TGFB1I1

## proteinextracellular
Genes: BCL2L11, BRS3, CREB1

## bindingcompetent
Genes: DNAJB11, HSPB1, LCK

## ofendothelial
Genes: MIR221, PAK1

## cancertestisassociated
Genes: MAEL, XAGE1B

## cellsignaling
Genes: C1QA, C1QBP, CD209, FERMT1, WARS1, YARS1

## relatedness
Genes: COL4A3, ERCC2, IFNG, MC4R, MMP2, XRCC3

## lineagenegative
Genes: CD33, FLT1

## d3s4s5
Genes: SCN4A, SCN9A

## secretionreview
Genes: CCK, GIP, GNRH1, KL

## responsein
Genes: ABCB1, PSCA

## developmentprogresion
Genes: IL6, MMP9

## motiflike
Genes: MUC5AC, ZFHX3

## transporter2
Genes: SLC18A2, SLC52A3, SNCA

## domainil15
Genes: IL15, IL15RA

## ivs231ga
Genes: MYBPC3, OPRD1, OPRK1, OPRM1

## apoptosismediated
Genes: ERCC6, ERCC8, FUBP1, JUN

## death1ligand
Genes: CD274, IFNG

